Organism: Homo sapiens
Source: Harmonizome dataset PFOCR Pathway Figure Associations 2024
Set type: pathway
Association: protein-pathway associations extracted from figures in published literature
Measurement: association by literature curation

Genes (14):
MAOB SPR NPY CHGA PTS TH QDPR SCG2 VAMP1 DDC MAOA PNMT COMT CHGB

Gene list: PMC2883337__F1
Chromaffin cell genes involved in catecholamine biosynthesis, storage, secretion and degradation (Pathway Figure Optical Character Recognition, )
Study: PMC2883337
Link: https://pfocr.wikipathways.org/figures/PMC2883337__F1.html
